Gene list: PMC10284911-41598 2023 36891 MOESM1 ESM.pdf-16-KDR KDR
Species: Homo sapiens
Database: Enrichr library Rummagene kinases
Study: PMC10284911
Set type: gene sets mined from supplementary tables of open-access papers
Resource: https://rummagene.com/

Genes (18):
MAP2 KIT IFNAR2 TUBB3 FLT1 BCL2 TYMS TUBB1 FLT3 IFNAR1 MAP4 PARP1 PTGS2 PTGS1 ATP4A MAPT RET PDGFRB
